positive regulation of interleukin-6 biosynthetic process
Homo sapiens, miEAA, miRPathDB GO Biological process mature

microRNAs (4):
- hsa-miR-106a-5p
- hsa-miR-125a-5p
- hsa-miR-29b-3p
- hsa-miR-323a-3p
